Gene set: Woolly hair syndrome
Species: Homo sapiens
Database: Enrichr library Rare Diseases AutoRIF ARCHS4 Predictions
Set type: genes associated with a disease
Resource: https://amp.pharm.mssm.edu/geneshot/

Genes (200):
AADACL3 ABCC1 ACTN4 ADAM15 ADGRF4 AKT1 ALS2CL ANKRD52 ANXA8L1 APH1A ARFGEF2 ARHGEF16 ARHGEF5 AWAT2 B3GNT3 BAIAP2L1 BCL9L BLTP2 C1orf116 CANT1 CAPN1 CAST CBLC CD2AP CDC42BPB
CDC42BPG CDH1 CEP170B CERS2 CERS3 CHMP4B CLCA2 CLDN1 CLDN4 CLDN7 CLUH CNOT1 CNOT12 COL17A1 CRYBG1 CST6 CTNND1 DCD DGAT2L6 DIAPH1 DLST DNM2 DSC2 DSC3 DSG3
DSP EIF4G1 ELMO3 ELOVL3 EPCAM EPS8L2 ERBB3 ERF ESRP1 ESRP2 F11R FAM120A FERMT1 FLII FLNB FURIN GALNT3 GANAB GCN1 GIPC1 GJB2 GJB3 GJB5 GPR107 GPR87
GRHL2 HDLBP HNRNPUL1 HR IFFO2 IL13RA1 INF2 IRF6 ISY1-RAB43 ITPR3 JUP KDM5C KHNYN KLF5 KRT14 KRT17 KRT25 KRT27 KRT33B KRT35 KRT5 KRT6A KRT6B KRT75 KRT79
KRT85 KRTAP1-1 KRTAP1-5 KRTAP4-7 KRTAP9-3 LAD1 LAMB3 LAMP1 LASP1 LRP10 LRP5 LSR LYPD3 MAPK13 MAPKAPK2 MARK2 MGAT4B MICALL1 MINK1 MOGS MST1R MYH9 MYO1B MYO1C MYO1D
MYO1E MYO5B MYOF NACC1 NDST1 NECTIN1 NFE2L1 NHSL3 NIBAN2 NOMO1 NOP9 P4HB PACSIN2 PCNX3 PERP PIEZO1 PKP1 PKP3 PLCB3 PLXNB2 PM20D1 PNLIPRP3 POF1B PPL PRSS8
PSAPL1 PSORS1C2 PTPRF PTPRK RAB25 RAB35 RAD23B RARG RRBP1 RXRA S100A14 SACK1B SACK1G SACK1H SDC1 SDC4 SEC16A SEC61A1 SEMA4B SEPTIN9 SERINC2 SERPINB5 SFN SLC39A7 SLC7A1
SLC9A1 SMARCD2 SNX33 SPINT1 SPRR4 ST14 STK24 SUPT6H SURF4 TACSTD2 TCHH TJP2 TM9SF4 TMBIM1 TMEM127 TMEM63B TP63 TRIM25 TRIM29 UBE2Z UPF1 VAV2 VSIG8 WDR1 ZDHHC5
